GO term: UDP-glucuronate transmembrane transporter activity
Species: Mus musculus
Database: Gene Ontology annotations
Description: Enables the transfer of a UDP-glucuronic acid from one side of a membrane to the other. UDP-glucuronic acid is a substance composed of glucuronic acid in glycosidic linkage with uridine diphosphate.
Identifier: GO:0005461
Synonyms: UDP-glucuronic acid transmembrane transporter activity
Parent terms: is a pyrimidine nucleotide-sugar transmembrane transporter activity; is a carboxylic acid transmembrane transporter activity
Aspect: molecular function
Evidence codes: IBA biological aspect of ancestor; ISO sequence orthology

Genes annotated directly (2):
- Slc35d1 (solute carrier family 35 (UDP-glucuronic acid/UDP-N-acetylgalactosamine dual transporter), member D1): enables, IBA; ISO (has input UDP-alpha-D-glucuronate(3-); has target start location cytosol; has target end location endoplasmic reticulum lumen) PMID:11322953
- Slc35d2 (solute carrier family 35, member D2): enables, IBA
